# lipid synthesis defective

Organism: Caenorhabditis elegans
Source: WormBase phenotype annotations

The de novo synthesis of any lipid species is reduced compared to that observed in control animals.

Genes whose perturbation gives this phenotype (5):
- sams-1 (putative S-adenosylmethionine synthase 1): (allele) WBPaper00044822
- elo-5 (Long chain fatty acid elongase 5): (allele) WBPaper00032077
- mboa-7 (Membrane-bound acylglycerophosphatidylinositol O-acyltransferase mboa-7): (allele) WBPaper00041372
- daf-16 (Forkhead box protein O): (allele) WBPaper00032150
- R13H8.6: (allele) WBPaper00032150

Identifier: WBPhenotype:0000383
Parent terms: is a lipid metabolism variant
